Disease: pycnodysostosis
Species: Homo sapiens
Database: Rat Genome Database disease ontology annotations
Description: An osteochondrodysplasia that has material basis in a mutation in the CTSK gene which results in dwarfism, brittle bones, osteopetrosis, shortening of the distal phalanges.
Identifier: DOID:0080038
Synonyms: CTSK-RELATED DISORDERS; PKND; PYCD; pycnodysostoses; pyknodysostoses; pyknodysostosis
Parent terms: is a autosomal recessive disease; is a osteochondrodysplasia; is a lysosomal storage disease
Evidence codes: EXP inferred from experiment; IAGP association of genotype and phenotype; IEP expression pattern; ISO sequence orthology

Genes annotated directly (2):
- CTSK (cathepsin K): EXP from CTD PMID:15163881; IAGP from ClinVar; IAGP from OMIM; 16 more
- IGF1 (insulin like growth factor 1): IEP PMID:11474477
